Transcription factor: FIGLA (folliculogenesis specific bHLH transcription factor)
Species: Homo sapiens
Database: ChEA3 tissue library, prostate
Content: genes co-expressed with the factor in samples of this tissue

Co-expressed genes (300):
RPS27P18, EXTL2P1, RP11-432M8.19, RP11-585K6.2, OR7D1P, RP11-379P1.4, NDUFB4P10, RPL26P20, GTSF1L, GU182353.1, RP11-226P1.1, RP5-925F19.1, AC087499.4, RP11-72M10.8, AZU1P1, CTC-512J14.1, RPL30P16, FABP12, RP11-552J9.6, CTC-209L16.1, PPP1R2C, EDDM3A, OR5F1, RP11-738O11.12, MTCO3P30,
RP11-1118M6.2, CTD-2282P23.1, AC016724.6, TRMT112P7, RP11-1281K21.9, FTH1P6, RP3-343K2.4, VENTXP7, RP1-91N13.1, CTC-369M3.1, RP11-646I19.1, RP11-427P5.2, WBP1LP4, RP5-965K10.3, MXRA5Y, PYDC2, SPDYE4, MRPS36P5, RP3-393P12.1, RP11-301A5.2, PGAM1P9, RP11-72B4.2, CKS1BP6, RP13-146A14.1, VDAC2P4,
IGHVIII-67-4, MTATP6P24, AC006355.3, GK2, IGLV8OR8-1, FAM47DP, MTCYBP15, OR1M4P, OR10R1P, VIM2P, OR6U2P, RPL21P108, OR10J4, RP11-72I2.1, OR1L4, KLF7P1, TRAV1-1, MTATP6P23, RP11-200A13.1, RP11-432M8.7, RP11-49I11.3, OR1L1, OR6X1, MTND6P5, IGKV2D-38,
CTB-78O21.1, SOX4, GSTA10P, NIPA2P5, MTND6P11, LRIG2, WI2-2221J1.1, CTD-2117L12.3, RP11-138H8.4, RP11-373D7.1, OR10D4P, RP5-866L20.2, FOXR2, SNRPGP3, RP11-301G19.2, ADAM24P, AC087163.3, TUBB8P3, ZNF965P, TBC1D3P7, EXOSC3P2, RP11-9M16.3, RP11-348A7.1, OR1L6, KB-1410C5.1,
BNIP3P25, AC092601.1, CFAP77, SCGB1C2, KRTAP4-8, RP5-859I17.3, RP11-335L23.2, TIMM9P3, SLC25A20P1, NLRP9P1, OR4C13, RP11-432M8.10, MTND1P7, AC005262.4, RP11-126O22.11, SLC10A2, MYCLP1, RP13-210D15.1, MTND1P22, AC003958.6, RP11-697E23.1, LCE4A, RP1-180M12.1, MTND1P8, RPS3P1,
SERPINA13P, CRYGC, RP11-115C21.4, AC009474.1, RP1-315G1.1, FABP5P6, CTB-23I7.3, XXBAC-BPG637J10.3, RBISP1, RP11-629O1.4, RP11-75A9.3, HMGN1P26, CTD-2210A23.1, RP5-878I13.2, AC011816.1, RP11-812E19.10, STK33P1, RPS12P27, OR7E129P, RP11-296I10.5, RP13-977E11.1, RP5-1173P7.1, SKP1P3, RP11-1396O13.22, KRTAP4-3,
PGLYRP1, MTCYBP12, GIP, RPS15AP34, KRTAP19-6, RP11-707E21.1, DEFB105B, CTD-2593A12.4, ASH2LP1, CASP3P1, RP11-241N4.2, COX6CP4, RP1-274L7.3, RP11-1082I11.2, AC011998.4, IGLVV-66, RP11-312B18.1, RP5-947P14.2, HNRNPA1P49, SLC9B1P1, ZNF92P1Y, RP11-180I4.1, RP11-769N21.2, TRAV7, CTB-186H2.2,
PRR30, RP11-622J9.1, TMEM174, AC018634.9, VN1R10P, MAPK6P2, SIGLEC30P, RP11-864G5.8, OR7D4, RP11-302K17.4, TRAV9-1, RP11-393N21.1, OR2M3, TRPC5, KATNBL1P5, MTND4P18, RP11-795A2.3, RP11-146D12.5, OR4V1P, OR5AL2P, RP1-249C1.1, RP11-329N22.2, RP11-182E14.1, AC016700.4, RP11-5P18.3,
GLRA4, RPL13AP, AL590762.10, RP11-131J4.12, SLC5A4P1, IGKV2D-23, UBTFL11, MARK2P17, Z98941.1, AC063976.1, RP11-266I3.9, RP5-1119A7.11, RCC2P3, VN1R88P, RP11-525E9.1, ECM1P1, WI2-88277B6.1, CCR12P, ELOCP12, ELOCP6, AC005363.9, OFD1P7Y, CTD-2613O8.1, RP11-434D2.11, RP11-366M4.18,
DLEC1P1, KRTAP10-4, RP1-232L24.4, TULP3P1, MTND6P25, RP11-1081L13.3, AC002486.3, NPM1P10, KRT33B, SLX9P3, OR2H4P, RP11-325K19.3, FMO11P, MTCO3P40, SINHCAFP2, CTB-179I1.2, SLC17A1, RP11-412B14.2, RP11-56P9.11, ADAM20P3, FNTAP2, CTC-499B15.1, ELL2P3, CTD-2410N18.1, RP11-216N14.10,
RP11-303G3.9, BASP1P1, OR10V1, AC005351.1, BLZF2P, NUP210P1, TRAJ20, KRTAP15-1, TBC1D3P4, PPP1R2P10, RPP40P2, OR9I1, CTC-339O9.2, SLC25A5P9, OR52B4, OR5F2P, CXorf51A, RP11-357J22.1, CDC50CP, ART2BP, AC008069.2, SLC38A8, PRSS59P, AP000654.5, RP11-128A6.3,
NPM1P17, POM121L10P, CH17-128G5.1, LL22NC03-84E4.13, RP11-380I10.2, RP11-51L5.4, RP11-533K11.1, CSN1S2AP, OR8S21P, RPL17P37, RP11-315D13.1, CTC-329H14.1, RP1-20N18.10, RP11-332G1.1, SOCS5P1, ACSM2A, RP11-756G12.1, RP11-306I1.1, FAM25C, ZP2, PPP1R26P4, DNTT, AC007136.1, RP11-325M4.2, TRAV8-6
